Transcription factor: U2AF1 (U2 small nuclear RNA auxiliary factor 1)
Species: Homo sapiens
Database: TFLink, small- and large-scale evidence

Targets (3100):
BTG2, ADAMTS14, MPV17L, ZNF195, PDE12, SPRY1, YTHDC1, MTHFS, STX18, WARS1, GOLGA8A, XBP1, BRWD1, FRMD8, PDPR, HOOK2, CBFA2T2, DIP2B, GLRX2, AEBP2, SF1, DAP, PAFAH2, ANKLE2, MCM9,
ZBTB45, MOSPD3, PTK2, CEP43, SNX3, NFIA, CEP95, ZNF620, RPL27A, KARS1, ZC3H12A, CLCF1, ABAT, ACSM5, MADCAM1, CC2D1B, UBE2V2, RBM28, CNTNAP1, ZNF48, ATAD2B, SDF2L1, SPATA20, COX20, MICU2,
SMARCD1, STAT1, ZBTB35, ANK2, C7orf25, TONSL, ROMO1, DMTN, ITGB4, LMNB2, ZFYVE26, SUMO2, NCKAP5L, SLC39A3, FRS3, C2CD5, UBE2K, AHSA2P, RNF11, RAB32, UHRF2, CHTF18, PSMG2, RPS6KB2, ZNF319,
TBCCD1, LRRC59, CREB1, NAGK, CCND1, TFPT, MANBAL, RNASEK-C17orf49, GK, ARPC4, CD46, ARPC5L, RAD23A, IDS, PLOD1, LSM7, TTC9C, CASC3, SLC25A1, BMI1, PYM1, SECISBP2L, TMEM121, ZW10, MED1,
ARHGAP6, ZBTB44, RAP1B, UPK1B, PFKM, TTC28, E2F6, FAM228B, PCGF2, HMBS, TLR5, MARS1, RMND5A, MYO18A, COMMD2, RPL41, XPNPEP3, RNF7, LYRM4, TRMT10A, ZFAND6, COPS6, NIPSNAP2, RALGAPA1, SLC9A5,
NABP1, ZNF598, ERCC5, TCEA3, RIOK1, TNIP2, NINL, E2F1, SNX6, ZNF558, FN3KRP, UBOX5, SDCBP, BECN1, GTF2H5, NUDT18, PTP4A2, NET1, RBL1, MORF4L1, POLD4, ERRFI1, RPS15A, DGKQ, NUDT1,
THAP1, ANXA4, PRDX2, SLC25A10, WDR83, SMARCD2, RBM48, NUFIP2, RNF216, RNFT2, KIF1B, PIK3R3, SF3B6, SERP1, HMGA1, HP1BP3, ROBO3, BOLA1, NAPEPLD, CDIPT, TBCA, MAGI1, REX1BD, GEMIN4, PDCD6,
FBXO4, HNRNPC, SCNN1A, PCNP, CCDC107, TMC4, CPSF6, PPP1R9A, SMAD2, IREB2, ZSWIM1, TBC1D14, CRLF3, VTI1B, RNF6, NEK4, GTF2IRD2B, AP3B2, ZNF23, ATP1B1, EIF5B, VRK1, RAB11FIP5, RAC3, MEX3C,
RELT, SLC1A5, NNT, SYNGR2, TUBB4B, IPO7, RAB11FIP1, TUBA1A, CYREN, HEXB, ZNF439, AKT2, PUSL1, CEP192, NPHP1, APC2, RGS2, AGPAT3, STK17A, QRICH1, GBX1, ANP32E, RPL5, ZSCAN29, THRB,
ADAT2, KDSR, ATP6AP1, TRIM14, PKM, TLN1, PALM2AKAP2, B4GALT4, DENND4C, TVP23B, CPSF3, MBD3L1, SLC5A6, DCBLD1, G2E3, P3H2, CHCHD7, ZNF384, MAPK1IP1L, OAZ1, YBEY, NXF1, LBHD1, LY6G5C, SURF1,
MAK16, GNAL, VWA8, ACSF3, ETNPPL, TFRC, DYNLRB1, UBE2Z, LUC7L, SPAG7, CALR, PRPF31, KDM5B, ANGEL1, RO60, SLC9B2, ZKSCAN1, MARVELD2, TJP1, SDF4, IARS1, MKKS, CES3, NDUFB2, DUSP14,
DYNC2H1, WWOX, MYL12B, KLHL21, CSNK2A2, ZNF572, WDR83OS, SLC9A1, FAM114A2, CCDC57, NDUFB7, ACTN4, COA6, PMM2, FKBP14, CES2, SLC13A3, ZFPM2, SYK, BRME1, TIMM10, SGF29, SH2D6, LZIC, OGFOD3,
PFN2, SLC25A45, SEC22B, KDM2A, SURF2, MPI, FGFR4, DERPC, NUP153, PHLDB1, CYB5A, VPS51, TBC1D10B, NUP54, POLR3C, CCT6A, MRPS24, EXOC4, DRAP1, FAM78A, LRBA, MRTO4, TNS1, SMCO4, SLC37A3,
ITGAV, POFUT1, RRM2, MORC3, TMEM41A, DNAJC19, ARHGEF10, NMU, CUL2, SIAH2, SERPINB9, PPA2, SGO2, YRDC, ABHD15, TBCC, CCSAP, SNX2, GALNS, TMEM186, SERPINI1, GCN1, RPN1, SNAI1, IRF2BP1,
TMEM44, KCNQ4, LOXL3, VPS36, MFGE8, CTBS, PIH1D1, AAGAB, TOP3B, ARPC1B, SIVA1, MEF2B, MTX2, EXOC5, JOSD1, MAN2C1, UCHL5, ZSCAN26, USP32, MRPL34, RPL11, FAM133B, PLEKHG6, DNA2, C2orf42,
PSMD14, CAPS, RLIM, GABPB1, RANBP2, RPL10, LRRC46, PUS1, ELANE, NLN, AP5S1, RLF, RUNX1, PLEKHG4, IMMP1L, SLC30A10, BAZ2A, HTT, VPS52, BSG, GLYR1, SESN2, SSRP1, COL16A1, PTMA,
ATP5F1A, LRRC71, MAF, SSBP2, API5, ARL8A, ZNF274, TFAP4, ATAD3A, HEXIM2, HEXD, PTCD3, PPP6R1, MECP2, YDJC, PARP1, TFB2M, CDK6, RASSF5, RAB5IF, TMEM87A, MPHOSPH10, IFT56, SORT1, SFMBT1,
RRP1B, CLASP1, SOCS6, WDR74, UBE2Q2, HMOX2, RPL32, PRRT3, ZBTB12, ZNF554, LIMD1, LIN28B, CD99, COMMD4, PHLDA1, RIC8A, RNF10, C3, FAM222B, UTS2B, DNAJA2, ZNF34, USP42, WDR36, DENND1B,
ZNF251, RBKS, PTMS, XRN2, TTC7A, ETFRF1, GPX4, DHX36, GSTZ1, SPPL2B, TBC1D4, MRPL44, SLC9D1, GABBR1, SATB2, MCRS1, MTA3, STRIP1, GTF2B, TM4SF5, NAA60, STK25, COPS4, CFAP97, TUBGCP3,
SUPT20H, UNKL, SLC6A8, CTSB, RAB2A, SREBF2, RWDD2A, AHSG, DPM3, FERMT2, ATF3, USP30, SSBP3, NDUFAF8, ADRM1, SHARPIN, FDXR, CHLSN, SCAF8, HSPA1A, LSM14B, SART1, SPACA9, VARS2, ANK1,
MRPL27, KDM7A, FYCO1, SCLY, RPS15, TK1, DUSP9, CALM2, N4BP2, RPGR, TRNAU1AP, MTMR4, ZC3H18, ID1, NSUN2, ETV3, KLHL22, ATAD2, CRLS1, PRKDC, MTRR, USP54, LATS1, REV1, SELENOS,
ADGRL1, LCMT2, ACOT7, AVPI1, PIP4K2B, CRACR2A, SMYD4, HNRNPDL, TRAP1, SCRIB, BABAM2, SNTB2, ERBIN, KCNAB2, RBAK, IL1R1, CNRIP1, USP24, SCNN1G, DVL2, ZCRB1, JKAMP, ECI1, FXN, WASF1,
PIEZO1, IDH3B, CPNE8, KMT2C, PLEKHA2, CCPG1, ALG10B, MTIF2, GFM1, PDE4A, PSMD3, ASXL1, KLHL42, FCGRT, AGAP1, EDC3, SNAPC5, TP53I13, ZDHHC9, EZH2, MT2A, RSRC1, DISC1, CBX5, GSTK1,
XRN1, IBA57, ELAPOR1, ACOT13, FAM131A, ING1, C1orf174, PON2, NUDCD3, SPATA17, MIDN, PLD3, HMGN2, IQSEC1, DECR2, ZNF280D, PLD1, SPSB2, NCBP1, SRC, USP6NL, KEAP1, ADNP2, DIDO1, CHID1,
HS2ST1, ENKUR, ISLR2, PYGL, ASNS, FAM222A, EED, KBTBD8, BTN2A1, NCBP3, ZNF605, CABLES1, EMC4, TAS1R1, MAPDA, MAPK1, GANC, HIRA, VCPIP1, DEF8, TRIM24, ATXN1L, GZF1, CENPA, TEPSIN,
PBX1, JMJD6, CHMP3, SOX12, CTNNB1, TEX10, EIF1AY, TRNT1, ACTR3, TCEANC, FRMD3, RRN3, BOP1, FAM241A, HARS2, OGDH, ATP8A1, PEX6, HHEX, TSEN34, PCM1, SREK1IP1, H2BC21, GLI4, RGS19,
MEMO1, TMEM175, ANKRD12, GDI2, H2AC21, ARL4D, RAB11FIP2, FAM53C, MRPS2, PSMD10, VPS72, NDUFAB1, CCNI, WDSUB1, DPH7, ODR4, BFAR, MRPL12, GOLGA1, DUS1L, ZNF623, BLOC1S1, KIF20B, UNG, NGLY1,
FAAP100, TBX6, NOC2L, OTX1, ANAPC2, LRRC61, NOL11, DBNL, SYT5, PPP1R3E, ATF7-NPFF, EIF4G3, VPS37D, TM2D1, ALKBH1, KLF6, CYB561D1, EIF2B1, UBC, C12orf43, KRT8, LSM3, SOAT2, PRXL2C, RHBDD3,
BTAF1, SNX22, S100A13, ACE, DHX30, ZSCAN21, ARID1B, PTPN18, SEC31A, KIF16B, ZNF324, ZNF786, TPRA1, RWDD2B, AP5M1, ADO, CCAR1, CCAR2, DIPK2A, TMEM25, SLC22A4, TNPO2, KDM4A, SH3BGRL, SMG7,
MED19, PVR, SNAP29, SUV39H1, FLNA, ALKBH4, HDAC11, DCP1A, PGM1, PSKH1, LTAP1, CCNB1IP1, SPRYD4, MKRN2, MTFR1L, NR2C1, NDUFC2-KCTD14, MAPK8, AEN, PSMB3, KANTR, SNAP47, TUBA1C, GPR17, PRKCE,
SCARB1, DNAJB1, TAF15, MDP1, PXMP2, EXTL3, NRF1, RTBDN, SRPK1, SLC2A1, ATE1, FYRD1, AZIN1, SSBP4, OTUD7B, RWDD3, CSRNP2, FIRRM, TTC23, NFATC3, TXNRD2, TRMU, SIAH1, WASL, NAB1,
MPST, NSUN5, TRAM1, PCGF5, WDR47, TADA1, PGS1, VPS54, MAPKBP1, SLC17A8, PSME4, EFR3B, NOP56, SOD2, NSMCE1, H2BC26, VEZF1, ZFAND3, RNF103, HJV, ANP32B, RIPK1, NKAIN1, CNTRL, SUB1,
TRIM67, NDUFA10, MAP2K5, NECTIN1, FAM53A, COL1A1, NSG2, RNPEP, ZSCAN5A, STARD10, H2AC7, SAMD14, POLR2C, SRSF4, SMARCE1, EEFSEC, SLC35A1, ZFP62, NDUFAF5, CIPC, CDK5R1, TTC5, HAAO, UQCC5, DNAJB12,
EIF3F, TTLL12, HSPE1, KLF16, GALNT1, DDX5, ERN1, DDX55, THUMPD3, SLC25A12, HYOU1, NRAS, BARHL1, HTR3D, PSME3, SRCIN1, SLC49A4, PCID2, C11orf68, PDE6D, COQ8A, TTC6, NCMAP, WTAP, SPNS1,
NTAQ1, CHCHD10, ZFP1, C9orf152, ADAMTSL5, SLC34A3, TMEM179B, ENO1, IL17RB, CNOT6, MAPK8IP3, IGLV6-57, DLG4, STARD13, NFE2L2, PTOV1, PHF3, ESYT2, F7, TBC1D5, NSFL1C, TOB1, RANBP9, GPAT4, D2HGDH,
UBE2D2, PROCR, SPHK1, LRRC28, ANKRD23, KIF3B, SSU72, IPO13, PHF10, XPC, VGF, CENPS, COMMD8, ZFP90, RABEP2, SPG11, ENTPD6, CRELD1, CDC14B, HMGN5, HSF2BP, MAPKAPK5, MAP1LC3B, PRRC2A, PRELID2,
DECR1, TRAM2, SERTAD2, CERS6, BBS12, H1-2, RBM45, MAGIX, SLC8A2, WDR4, CACNA2D4, CDC25C, RASAL3, CCT8, ASMTL, DNAJB2, KCTD9, TTLL4, HLF, TMEM184A, SPDYC, ACTL6B, CZIB, CLCN7, ELOVL5,
NCAPG2, VMP1, COG4, SLX9, BLTP2, LONP2, HINT2, SUGCT, UNC5CL, TRADD, PRAG1, FARS2, PSMC3, SPPL2A, WDR70, ACYP2, SAAL1, MFN2, ELK4, CCDC88A, RELN, UBE4A, NEMP2, TMEM147, C8G,
ITGA7, ERO1B, CCDC34, RPL23A, ZBED11, GAB2, DUSP12, CTBP2, SNRPB2, CHPF2, BORCS8, DERL2, CENPS-CORT, WDR13, FN1, GATAD2A, SLC39A13, SLC9A6, SERAC1, MAP7D1, GRB2, ALDH1L1, IMPA2, PCLAF, ADAM15,
SIRT4, SNAPC2, NEK8, CEBPA, ZNF3, SLC25A5, MTERF4, ZNF514, PHTF1, PSMF1, SF3A3, IAH1, GADD45A, PSMD7, ZDHHC3, TRABD2B, TENT4A, MRPS23, FANCC, ADPRS, KCNH6, HSPBAP1, ERMP1, PTGES3, EIF2D,
ADAM11, PDAP1, RNASEH1, WDR37, MAP2K1, WDR31, ESPN, CCDC159, FBXL5, TBCD, PYCR2, DTD1, MEGF8, C8orf44, CEP76, HIBCH, TMPO, PRKCQ, KRAS, ZER1, FAM13B, PSMG1, TDP1, KDM3B, MCEE,
EPN1, UBE3B, PIDD1, SIRT3, SH2B1, ZNF148, ZNF524, TMEM230, FOS, RMI1, GALC, INSR, PCDH9, IZUMO4, KIAA0753, ZEB1, FUZ, RCC1, TXNDC9, EXOSC6, NFIC, CDH24, MAD1L1, IRS1, CHD8,
MZT2A, ZNF593, NDUFAF3, CHDH, C6orf89, PKN3, TBC1D13, CCDC59, ASB1, TANGO6, MRTFA, GCFC2, BLOC1S3, IST1, KCMF1, ARHGAP9, KMT2A, NDUFC2, HMGB1, TTC39C, SRD5A3, CPSF4, GNL3L, DENND2B, TNRC6B,
C18orf21, PPP1CC, UBTF, RPL22L1, MUS81, ZHX1, ROGDI, RAB18, OLA1, GMEB1, KAT2B, RBPMS, KCNJ11, ZNF687, SH3GL1, EEF1D, PLEKHA8, ZNF165, MRPL38, C21orf91, ZC3H7A, FAN1, MAML3, B3GLCT, CCDC163,
AK4, MESD, OSBP2, UBR1, ANLN, YTHDF2, MTDH, HSPD1, DNPEP, FN3K, CLDN14, DDX59, CNOT7, CEP83, FAM120AOS, DDX46, ZNF787, PXK, PDZD7, CACFD1, KLLN, DNMT3B, DCUN1D2, GPR137, CARM1,
LRRC40, ZNF280B, ZNF81, GLI3, EIF2B4, PWWP3A, ANKS6, ROM1, YME1L1, UBN1, PHACTR4, MCM4, PKMYT1, SYS1-DBNDD2, CDC25B, SLC26A6, SLC52A2, CCT2, NELFCD, ERBB3, CTSA, LTBR, METTL25, ACTR6, ERI1,
NCLN, RCN2, MXD1, INTS5, EDF1, WWTR1, NFE2L1, MARCKS, SLC43A2, LRRC37B, NDUFV3, KCTD11, TM9SF1, GFI1B, DBR1, WDR11, PDIK1L, PDE4C, PGAP2, ZHX1-C8orf76, CUEDC2, CFL1, LRWD1, CDHR2, MXD3,
MDM2, BICRA, OCEL1, RNF19B, GET1, RUBCN, ENPP3, ACTB, NOL10, CBX4, CDKL3, TRMO, TICRR, LIN54, ARRDC2, CHSY1, GK5, FBXL18, TRABD2A, WDHD1, GEMIN7, C19orf25, KHK, PPDPF, CD320,
TXNRD1, SEMA4C, SNX19, DRAM1, ZNF800, PLIN2, LSM8, LSM2, SPIDR, IQCH, TGDS, ARHGAP22, SPATA2, ZNF596, EIF2B5, NUDT4B, CGN, HPCAL1, F12, CLTA, ASPSCR1, TNIP1, ADAMTSL4, ELP3, MBNL1,
ATXN2L, FAM120A, RPA1, MNT, FBXL14, H6PD, LRRC8D, RCOR3, EPHX2, NBN, SCFD1, FKBP2, SEZ6L2, USF2, GTF2H3, TLCD4-RWDD3, SH3RF2, HECTD1, FOXK2, HAUS8, SLC22A5, TSLIG3C, PLAGL2, MGAT4B, MRPS31,
HDGF, TM4SF1, ZNF570, RNF115, CWC27, SOCS7, GPX2, EAPP, EXOC2, ASH1L, ARIH1, SLC39A11, CDYL, CDK2AP2, PPIF, GPR35, SFPQ, WNK4, CCDC9, EFHD2, CAMKK2, NUTF2, TOR1AIP2, TP53INP2, TMEM51,
GORASP2, MED14, MINDY1, POLR1A, SLC9A8, EIF3D, COG5, TMCO1, HDAC8, ARHGEF1, CUEDC1, WASF2, CLSTN3, ORMDL3, RAB24, APH1A, ZFTA, BIN3, PLCG1, MEPCE, TPST1, NFKBID, ABHD14B, KATNBL1, ITGB5,
VTI1A, GPBP1, CDV3, SIPA1L3, NHSL1, FBL, TMEM135, FAM174C, CHRAC1, MAT2B, TRIM29, MBD2, MACO1, EXOC7, NMNAT1, SF3B3, AUTS2, TOM1, CAMSAP2, SCAP, RAB11FIP3, CAPNS1, PPP1R13L, NPHP4, TBX2,
WFDC3, SLC6A9, CLEC16A, TMEM254, RPSA, VPS4A, RPS3A, STMN3, SPAG1, GXYLT1, KCTD20, ATP6V0A1, TNFRSF21, RTN4R, TBC1D19, FUOM, USPL1, HSPA1B, TRUB1, USP39, PANK3, TBC1D12, EIF2A, ITGA1, COX18,
KCTD18, HSF1, TOB2, RMDN1, SH3BP5L, BCL7C, DEAF1, USH1G, ANO8, NMT1, FASTK, GSTP1, CDK13, STK4, STK24, CTDP1, H2AC20, GPR155, DDX60L, RPL29, NKD1, ZCCHC4, PROCA1, RNASEK, TOR3A,
H2BC12, SMAD5, RCE1, ABCB4, TFEB, DNTTIP1, COL8A2, ARPC4-TTLL3, UHRF1, PITX1, INO80B-WBP1, CARINH, APMAP, ZFX, SYS1, NME1, CPNE1, SMOX, TIPIN, PABPC4, ILF3, FST, HSF4, RPLP0, BTBD1,
ITIH4, SLC35E2B, OTOP2, SAMD11, MLXIPL, THEM4, ARIH2, CMPK2, FAM167A, EPC2, MYO6, SPR, RNF2, PTDSS1, ITGB3BP, VCL, SYAP1, MYCL, PRKAB1, TIGD5, LSM6, PEX3, HERC3, NUDT8, RFFL,
YWHAZ, TLCD4, MACIR, VPS50, SMG6, IFNAR1, C16orf46, MRPS33, CREBL2, RNF43, NKIRAS2, CTDSP2, TADA3, PDIA5, NR1H2, TMEM43, SOCS4, TRAF7, BCR, POLR1F, RDX, PRICKLE3, ARL2-SNX15, TTC39A, SUZ12,
NMD3, EPCAM, MSTO1, BAP18, CFAP276, COX7A2, SPRING, NUP133, GNAI3, COMP, PPIA, TMEM100, STMN1, GAPDH, PRELID3A, AAR2, SLC20A2, RPH3AL, NMRAL1, RPUSD1, MMS19, PRDM10, PSMD6, ERMN, TUT4,
NICN1, TRPC4AP, FILIP1L, RING1, TCF12, CSPG5, B3GNT2, CRK, ABL2, KDELR2, DNAJC7, C19orf48P, TSFM, INHA, NCAM1, ID2, PPP5D1P, TBL2, TAF11, SMIM19, BMPR1A, MATR3, ROCK1, USP16, ST7,
NECAB3, FIZ1, CDKN2C, PLSCR3, ZNF775, HEATR1, MRPL18, AJUBA, DOK1, CIZ1, ENOX2, ATP9A, SSC4D, RBM25, SMIM26, NCOA7, UGP2, PSCA, ZNF425, ITGB1BP2, HDLBP, RRP1, BCAR1, BAG1, GGA2,
AOPEP, FMC1, METTL2B, HMCN2, CAMTA2, CYP51A1, ZNF526, CHD1, TMEM259, WDR25, COX8A, TBPL1, ASGR1, CNNM3, MRPS6, FAM204A, PUS7, SRGAP3, DNMT1, CAMKK1, GPATCH11, CHMP2A, NRBP1, TM7SF3, RRP7A,
IL18R1, ARK2N, JADE1, NOXA1, COPS8, BET1L, DESI2, ABRAXAS1, NT5DC2, SLC38A2, KCTD15, MYADM, SPHK2, CPSF4L, PSMD11, ELF1, NDUFA11, TCF3, BZW1, HNRNPAB, ZZZ3, ELP4, FASTKD5, LYL1, PTPN6,
ROCK2, NUBPL, ZBTB18, FBF1, MTO1, TBC1D7, TBL3, USP34, FAM3C, IPO5, RGS9, SDHAF2, EZR, INO80, TCP1, ARHGEF37, VAMP7, KLF3, TRAF2, MDC1, NADK2, OTUD4, STAMBP, DUSP3, ATN1,
SEPTIN1, HARBI1, CD55, FASTKD4, DOT1L, ENOPH1, CYTH2, HDDC3, TAP2, GLYCTK, ATP1A1, DYRK1A, JAK3, PIK3R4, PSMD12, PAXIP1, PRICKLE4, ZNF517, BRICD5, SAR1B, CLTC, OPRL1, NFS1, BPHL, ZNF710,
KHDRBS1, KRI1, SAMD4B, PCSK1, CDC40, USP15, ANKRD10, MRPS10, HSD3B7, PALB2, VPS41, SIN3A, TAF13, H2BC13, DMXL1, ZDHHC6, TRIT1, E2F3, PPP1R3G, TMEM69, ITGB1BP1, SPIN2B, TSLIG2, PRMT2IP, ENOSF1,
MLST8, TLK2, FNDC3B, ZNF619, RAD17, PIGU, IRAK1, RPS12, ALG3, RSAD1, DYRK3, ALYREF, MAGI3, EEF1AKMT4, CAPRIN1, H3-3A, ENTR1, FBXL20, AFMID, PRR13, KAT6A, WDFY1, TBC1D9B, ADAP2, MRPL20,
ANAPC11, WBP4, THOC1, DYNC2I2, CHD6, ATP5IF1, TRUB2, DUS4L, ZNF181, FPGS, FOXRED2, QSER1, NUDT22, ZKSCAN2, NUB1, RPS27, STXBP3, PAXX, MED18, DVL1, KMT5B, E2F5, PIH1D2, LRP5, TLK1,
ACP6, RBP5, R3HCC1, SERPINF2, EXOSC5, MYLK, GDF5, LAMB2, MTMR9, PLK1, CASKIN2, ATG5, PER2, RNF220, ZCWPW1, UBE2S, RBAK-RBAKDN, ALMS1, LARP4, SEPTIN2, L3HYPDH, SEC16B, EGR3, CSTPP1, KLC4,
COQ5, PLD6, NUDT4, SELENOF, DPF1, CEACAM1, INTS10, TSPOAP1, PRC1, PIK3R1, SLC44A1, RPL18, SKIL, CPEB4, MOCS1, RBPJ, RPLP1, GARS1, EXOSC8, UQCC1, AXIN2, EHD1, AMZ2, TMEM106A, ASB6,
ANKRD17, P4HB, STARD5, AHDC1, TOR1B, GRPEL2, CCDC91, MZT2B, RPS20, SGPL1, GUSB, CALML4, PTPRK, SLIRP, BBS5, TPX2, RAB10, ARL1, FBXO31, STX16-NPEPL1, ANTKMT, ACAA1, RBM12, TACO1, VRK2,
CTDSP1, ARID1A, RSAD2, CGB2, KCNG3, IGF2R, DNAJB11, EDEM1, INO80C, GAK, C1orf53, ENO3, DGUOK, ALG5, RMC1, MARCHF8, GTPBP3, ZNF32, ENDOG, ZNF875, CNBD2, PIP5K1B, ZNF778, SLC39A10, ACTG1,
STN1, POM121C, RAE1, SHROOM1, SDK1, HUS1, HDAC4, STARD7, TMX2, PPFIA3, NSD3, NOL9, PRCC, ALDH3A1, TOR2A, BLOC1S6, USB1, FZD1, CCR6, AKR7A2, PDXDC1, BLTP3A, ZFAND5, SYNCRIP, TSC1,
REV3L, SYCE2, TELO2, MTA2, RPL35, PRPF3, RAD23B, PNCK, AMDHD2, MAP4K4, HARS1, SAXO5, FARP1, ZNRF2, PPRC1, RC3H2, VSIG10, RELA, SETD1A, SURF4, DEDD2, STX16, LPCAT3, INO80D, MTUS1,
STEAP1, NPM3, KIF5B, KCNH2, HSPA1L, ST13, GTF3C4, MIX23, STOML2, MRPL10, ASL, GMPS, TTC38, CYFIP1, CHEK2, MAFG, EIF4E, ZNF746, PPP2R5A, MTF2, FASTKD2, TNPO1, KSR1, THAP4, TPMT,
PDE4D, TRMT61B, PRPF40B, ORAI1, PCIF1, PGGT1B, TMEM216, ECE2, NFKBIZ, CDCA5, TMEM219, TCTN3, HAGH, DNMT3A, HSP90AA1, MDK, NAAA, XYLB, MYL6, SELENBP1, PPP2R1B, SLC2A13, BPTF, TIGD1, WAC,
SRP54, CERCAM, EXOSC7, ZNF621, MRPL2, SYNJ1, ZMAT1, DNAJC24, TCFL5, ZNF341, ULK4, DDIT4, POLA1, ANO10, ADGRV1, C1RL, CENPE, GDF15, NBEAL2, SIL1, COPS7B, UBE2G2, RPP40, IRF2BP2, STK26,
BBS1, KCNK5, MYO1D, ERN2, DNAH14, SMAP1, AP1G1, P3H3, SLC5A3, AHI1, SNAPC3, R3HDM2, TMEM169, AAAS, SSNA1, TBCEL, MCM5, TEKTIP1, RPS8, GOLM2, GNAI2, POLR3B, CCR10, ATRAID, ITGA3,
CTCF, KMT5A, PPT1, VPS9D1, EPB41L5, GCLC, SPC24, NOD1, MYCN, STKLD1, NME4, FAU, PABPC1, FANCE, SNRNP27, OPLAH, CLPB, RFWD3, UAP1, MECR, PJVK, NFIB, IL5RA, RANBP1, ETFBKMT,
PRKACB, BNIP2, TIGD6, INMT, APOH, SLC25A21, HNRNPM, FLT3LG, MED23, GRIN1, DYNLT2, VARS1, RNF19A, SMAGP, CORO1A, IGF2BP2, HOXC9, CRBN, ALG2, RILP, NEMF, TGIF2, INTS12, GATAD2B, KCNB1,
PTPN12, ACSL3, PRKAB2, RNASEH2C, ALKBH8, HSPA5, RGL2, VPS39, CPT2, ERMARD, CCDC7, KCNIP2, HSPG2, TAF9, SSBP1, RAD54L, ANKEF1, TMEM250, DCTN1, COXFA4L3, GLUL, TARS2, RPN2, MFSD11, YBX1,
TERF2IP, ZBTB38, LRP11, TYMP, JUNB, STK11, PPIC, PLEC, GPBP1L1, NDUFAF1, SLC35F5, ZNF569, RNF113A, ARMH3, CPSF1, FNDC4, MEGF9, PRKRA, REPIN1, IMMT, IRF9, ASPHD1, ACADVL, MTTP, MIDEAS,
LEPROTL1, LRRC23, GALT, COLGALT1, S100A2, ATIC, MPP1, KRABD5, NSUN4, UBE2F, BCL9L, ACLY, PAK4, SAT1, MEIS2, HNRNPUL2, SRRM3, BRWD3, KPNA7, CPEB2, SPTAN1, PPP2R3B, HSD17B11, VOPP1, SRSF7,
TRMT2A, DMTF1, ZBTB34, LRPPRC, DTX4, PPCDC, SLC39A6, DALRD3, HNRNPUL2-BSCL2, RASA1, BDP1, FANK1, FOXA1, HIVEP1, ABTB1, ABHD5, RPS7, EXD3, POLDIP3, NAF1, SNIP1, ZNF253, TXN2, CAGE1, TXNDC17,
RPS3, KDM1A, SIX5, MFF, LANCL2, GASK1B, RPL36, EME1, PTGR1, PDXP, TMEM70, TSPAN31, ILK, ZNF322, MATCAP1, RPS24, TNFRSF19, HECA, FBRS, TMEM214, RBM17, SPIN1, DENND6A, SIGMAR1, RCCD1,
YKT6, FBXW5, SFSWAP, TRDMT1, LANCL1, HSP90AB1, MIS12, UBIAD1, KANSL3, BMS1, PSMD13, CHCT1, SCAF4, ZNF2, DNMBP, RNH1, FABP1, TSR2, ABT1, NPL, TMEM37, S100A4, TRMT1, LRPAP1, JSRP1,
TSN, TCAF1, RARS2, TSC22D1, SLC25A51, CEP57L1, AFDN, ARHGEF12, PGD, H2AC11, MED4, HEMK2, ZBED8L, RHCE, CASTOR3P, EEF1AKMT2, FOXP1, RNF38, LRP1, SCAMP3, ZNF695, MRFAP1, TUBB2A, ZNF641, MAP2K2,
PITHD1, AARS2, DMAP1, CBFA2T3, ARHGDIA, PSEN1, DDX1, OCRL, ATG13, RNPS1, NPHP3, ATG16L1, STAU1, COX19, CYBC1, BCKDHA, EMC1, F2, TENT5A, RPL31, ZFP30, GPR107, ACTR3C, SPRED2, ZNF282,
HACL2, TRAPPC9, COBLL1, RALBP1, CLU, ABHD14A-ACY1, ANKRD40, TUBGCP4, NGEF, SYN1, KLHDC1, UGGT2, SLC66A1, CISD3, DGKA, ZNFX1, SHMT1, PGRMC2, WDR24, PURB, DGAT2, FZD5, SEC14L1, ZNF516, PPP2R5B,
TNRC6A, MVD, DAAM2, MIF4GD, AMFR, HAS3, BCAR3, METTL5, GTF2E1, METTL17, MOB3A, ETFA, C5AR1, PRKAR2A, PHF8, SORBS2, EIF5, NSRP1, DHPS, ASAH2B, PFN1, RAP2C, TMED10, TYW1B, SYNGR3,
COQ4, KRABD2, CLTB, ARL8B, BICRAL, AGFG1, WDR81, COPA, ERBB2, MYOM1, SCAND1, P2RX4, MYCBP2, MFAP3, ZNF326, HNRNPF, TAB2, IGFL4, MEAF6, MSL2, MAF1, RBM47, CC2D1A, ELP2, CIRBP,
HNRNPL, CCDC97, IPO11, BUD31, ACACB, PIAS3, DRG2, HFM1, ETV2, GOLGA8B, TRNP1, TREX1, CELF1, LSG1, TACC1, GRK6, KIAA1671, BAK1, CD274, COPB1, PCBP2, SH3D19, DEPDC5, RAB3IP, INO80B,
MRI1, H1-4, NSA2, NPLOC4, UBE2D3, EIF2S3, TOMM22, DHX32, SCAND3, EPC1, ASB9, TRIM13, ZBTB21, BCS1L, CES5A, POLG, UPF3A, KMO, CHMP5, IFT140, TM7SF2, ISM1, SHLD1, FBXO34, ETS2,
GPSM2, TXNDC11, LRSAM1, SYPL1, SRSF11, NANS, AHCTF1, POFUT4, PROKR1, DGCR6L, CNKSR3, FAT1, THUMPD2, ZNF580, SRSF5, MESP1, ANXA2, FASTKD3, HOMER1, TJAP1, CFAP410, TEFM, SRD5A1, MRPL3, AKAP10,
PSPH, MPLKIP, AP3B1, VPS37A, BCAT2, TJP3, PSMG3, ATG4A, JARID2, SP3, SLC3A2, MKNK2, H2BC11, SEC61B, RPS2, PPM1J, ZSCAN30, PIGL, DNAI7, TICAM1, FRA10AC1, USP1, TSPAN3, NCSTN, HID1,
RPS10-NUDT3, ADGRB3, APOC2, METAP1D, SLC25A13, ARID2, HAPSTR1, LAMTOR5, AHCY, SERPINB6, SQSTM1, KLHDC10, MBTPS2, AFG3L2, TPK1, MTG1, H2BC4, ARHGAP18, H3C1, ESRP2, DPP8, PCCB, ATP2A2, HDAC6, SELENOP,
WSB2, CENPN, TNRC6C, P4HA1, PCDHB16, CNEP1R1, SLC19A2, APRT, ATG2A, ERCC1, GALNT10, ZBTB37, DICER1, LOC441493, CFAP20, ZNF84, MROH8, CNST, GEMIN6, SLC6A13, NR3C1, AIDA, WDR76, CYP4F3, MARCKSL1,
CHEK1, PGBD1, DCTN5, FRG1, SRCAP, CYB561A3, ERAP1, ABCB10, METTL18, PARL, MCAT, ATF6, CLK1, CNTNAP2, ADNP, CDC73, SPAG4, ZNF76, EI24, LGR4, SNX25, DCTN4, ZC3H7B, POLE, SARAF,
LYPLAL1, RPL14, NUP188, SEPTIN11, SNAPIN, GRHL1, FAM162A, TP53BP2, ARMC7, ESF1, IL17RE, ZNF354A, GBA1, WWC1, TSPAN10, BRPF1, PELO, KCTD2, FADS3, ANKRD16, CANX, SRP68, VDAC2, CXorf38, ASIC1,
CAMTA1, MARCHF10, PAIP1, SOCS3, AP1G2, ATG4B, ITFG2, PARN, ITM2B, DLST, DIS3L, NLE1, LHX3, HSCB, HIF1AN, UPF1, GPCPD1, ARB2A, RARA, RPL9, TSEN54, PHOSPHO1, POLR2M, IGHMBP2, ZNF398,
FTH1, EIF2AK4, GGA1, DHRS13, KAZALD1, PTCD1, AK2, ZDHHC8, DISP3, ZNF692, LRRC37A3, TPGS2, FYTTD1, PAQR4, TIA1, USP10, SMARCD3, MAN1A2, EPM2A, ZNF581, KCTD6, RNF207, PROZ, EWSR1, FASN,
NUP214, UBE2F-SCLY, PACSIN2, GAS2L3, TRIP4, ZCCHC2, CFLAR, PSTK, NDRG2, INTS1, SYCP2, DMGDH, ATP5PD, TAFA2, ARMCX5, ALG14, PRPSAP1, FASTKD1, DPY19L1, ARHGAP5, BUB3, IER3, IER5L, FBLL1, TMEM242,
EYA1, NR2F6, MRPL28, BANP, RNF32, INMT-MINDY4, THG1L, SLC23A2, FUS, PGAP6, KCTD10, SIRAL2, ZKSCAN5, CEP120, TRIM33, TENT2, SSH2, ZNF680, ZYX, PXDC1, HIBADH, ARRDC3, ELAC1, NDUFB10, TST,
CDR2, RPS10, CCDC142, CPSF7, VAV3, TLL2, TUFM, PCK2, NCKIPSD, MCM3AP, BNIP1, GRAMD1A, TECR, DTNB, MC1R, UBAP2, ZNF684, ARL2, EEF2, YY1, FKBP9, TRIM41, PHAX, OGFR, CMTM3,
CARF, MRPS35, ZNF317, ADPGK, TFG, DEDD, FBH1, KDM5D, ZNF706, DEPDC1B, NAXD, TMEM170A, FAM20C, TESC, RPS27L, MNAT1, C6orf62, UQCC6, EGR4, CHRNA2, ZSCAN23, PDIA3, IER5, HINT3, GADD45GIP1,
UBAP2L, B3GALNT2, BICD2, RABL3, TDRD3, TET2, TOR1A, CHFR, ABHD12, SLC25A28, VANGL1, SAFB2, JUP, PRDM11, TRPT1, UBXN6, TXNL4A, PATZ1, ARCN1, AAK1, KAT14, MAD2L2, MRPL49, PNKD, MEIOB,
GGNBP2, TMEM260, VCPKMT, MSH6, NEMP1, PEX1, TAF2, PRR14L, ZNF827, RHOT2, SLC25A23, RBL2, NSD2, LRP6, HOXD1, SNAPC4, MCF2L2, GTF2H4, DNPH1, WIZ, HNRNPA1, CCDC127, C5orf24, SECISBP2, KAT6B,
CPAMD8, BOLA3, CUL7, PDSS1, TMEM222, EML3, MYO9B, NFKB1, SESN1, KIAA1328, ZC3HAV1, ARFGAP2, ACSS3, CALM3, CALM1, FBXL6, SCGN, RPS17, UQCR11, PNN, ATXN7L3B, SLC16A1, AXL, PLA2G6, TCEA1,
XXYLT1, ZNF609, FNBP1, NPW, GLI1, VPS25, TGOLN2, PIERCE1, GTF3C3, GFUS, MRM2, RLIG1, PACRG, EIF4E2, ABHD14A, AMBP, NME2, NOP16, ZNF217, SWT1, AGMAT, TERF1, KPNB1, TCOF1, TMEM168,
SETD2, AKAP7, UBE2B, SPOCK2, COX5A, SHCBP1, POMT2, ECE1, MRPL35, DCXR, MLF2, PPP1R16A, SUDS3, NDRG1, ADARB1, DNAJC10, PYROXD1, LIMD2, YY1AP1, LRRC47, ANKRD39, GSTCD, DYNLT3, AGPAT1, DGCR2,
KIF22, BRF2, ESYT1, ZNF654, TRAPPC3, MXD4, CYP4V2, NSMAF, FBXW2, SNX17, AUH, REXO4, CCDC150, NPDC1, MACROD1, RESF1, PPP1R26, JAGN1, ZNF830, NBPF26, RFXANK, LRCH3, RASL10B, GTF2A1, MPHOSPH8,
RPS9, RDH14, PPIG, DGKG, PPP2R1A, SPIRE2, NECTIN3, ZNF461, AK6, TTC31, ZFAND2B, GNL1, DTYMK, HSPE1-MOB4, OLFM1, SYVN1, ERAL1, AP2A2, GFOD2, PHACTR2, ZBTB46, RPL13A, TFIP11, APOC4, C19orf47,
COG2, VPS13D, CA5A, COLEC11, MLEC, IQGAP3, RBBP5, ZNF263, DPY19L3, RPL8, B3GALT6, CLIP1, GTF2I, CIAO2B, TLE3, ANKRD31, SUPT3H, TXNDC15, WDR18, ANPEP, ELK1, SERINC5, CCDC71L, SH3BGRL3, UPB1,
CDC42SE2, HES1, FBXO25, USP47, HMGXB4, TBC1D22A, CENPBD1P, UNC93B1, MTERF1, H2AC12, TMEM138, ZNF708, SLC39A7, STX6, PIERCE2, AKIRIN1, PDSS2, CBX1, MDH1B, SMIM8, GMEB2, ISCA1, MTERF3, UGCG, BEND3,
KDM4C, RDH13, TAOK1, NBPF1, UBA52, HIPK1, ZNF768, SMAP2, ATRIP, DOLK, PRPF18, EML2, RFX3, NT5C, TNFRSF10D, SLC12A2, HDAC5, AFAP1L1, PLLP, TMEM60, TP53INP1, FLYWCH1, HNRNPA2B1, CLK3, LSR,
CCDC106, ODC1, CSNK1G2, RPRD2, JMJD4, ABLIM1, CLOCK, RBFA, PUM1, CHD2, SMARCC2, PXT1, PSIP1, DSCC1, RCAN1, EHMT1, TRIM2, NEURL2, MPPE1, NR2C2, RUFY2, TIMM44, TMSB4X, CHERP, VRTN,
CLPTM1L, MACROH2A1, ZNF501, CCDC12, EEF1A1, SEC13, PMPCB, MRPL21, ZNF391, RPL3, CCNL2, MFSD12, DNLZ, MMP11, PMPCA, PPM1D, H2AX, MRPL39, GARRE1, EBAG9, RPS18, PECR, PAXBP1, REL, ELOVL1,
LDHA, LMAN2, ARHGEF39, CREB3, PET117, CA8, PBLD, HEATR5A, C12orf76, DAP3, DNAJC11, MASTL, PRELID1, RBP4, NRIP1, SLC6A12, UBXN2A, UBALD2, ZNF276, LIMS1, CDKN2A, PPID, RRP8, BIRC6, ZNF30,
ARHGAP21, ARSB, PPHLN1, UBTD1, TTC4, PSMA5, RPL12, UNC45A, ZBTB9, GPATCH4, DNM1, CMSS1, H4C1, DDX6, ZNF362, ALDH4A1, PI4KA, ARFGEF3, CST3, TMEM183A, RHOG, SLC28A1, SYT7, UBL3, FRAT2,
GFM2, COXFA4, ZKSCAN8, RBM15B, H2BC17, ZFPL1, MCAM, NUS1, MYC, ABCA3, EEF1AKMT4-ECE2, B4GALNT1, ATF7IP2, PPARA, ACP2, H2BC3, LIMS2, CYSRT1, PTPMT1, GRPEL1, JRK, ANO5, PTEN, ARHGEF7, C17orf75,
RSBN1L, ZNF766, GLYAT, FBXO16, PRR3, HM13, PIGM, VMAC, WDR12, CDC42BPA, WWP2, TGIF1, SYNRG, MIA3, RNF44, IMPDH1, ACBD5, CUL4A, NR1H3, H2AC4, ZNF142, PGM3, MRPL40, NARF, TPI1,
SPRED1, MARK4, SOX6, ELAVL1, ORC3, GRAMD2A, PRDX1, SRI, CCT6B, MRPS5, PLOD2, SETD5, PIAS4, DPY19L4, ANKS1A, UTP4, RALGDS, JPT1, CRKL, POLR1G, GNB2, SEPTIN5, CLUL1, FITM2, TMEM87B,
ACAP1, CLBA1, COMT, CHCHD4, SLC5A9, ZC3H6, NOM1, EXOSC3, MRPL24, DNER, NEDD9, EIF3G, AK3, TBL1X, PLS1, DIAPH1, B4GALT7, TIAL1, PDCD10, CCDC117, PHLPP2, SENP1, SMPD4, POGK, GTF3C5,
RXYLT1, SRSF2, PKLR, WIPF2, SEC11A, UQCC3, MBOAT7, NFAT5, RABGGTA, TPGS1, PHTF2, MTG2, AATF, HNRNPK, CHTF8, ING5, DRC2, CDCA2, FBXO9, FSCN1, PHYKPL, SLC38A7, NKAPD1, CLCC1, MCTS1
